Organism: Mus musculus
Source: Rat Genome Database disease ontology annotations
Evidence codes: IAGP association of genotype and phenotype; ISO sequence orthology

Genes annotated directly (1):
- Lama5 (laminin, alpha 5): IAGP from MouseDO; ISO from OMIM; ISO from ClinVar PMID:25741868

Disease: nephrotic syndrome type 26
A familial nephrotic syndrome characterized by onset of proteinuria in the first months or years of life that has material basis in homozygous or compound heterozygous mutation in the LAMA5 gene on chromosome 20q13.
Identifier: DOID:0061193
Synonyms: NEPHROTIC SYNDROME, IIA 26; NPHS26
Parent terms: is a autosomal recessive disease; is a familial nephrotic syndrome
